Organism: Homo sapiens
Source: Enrichr library Jensen COMPARTMENTS
Set type: proteins located in a subcellular compartment
Resource: http://compartments.jensenlab.org/

Genes (11):
TLR4, DFFA, SERPINF2, TYRO3, TRIM35, LRBA, GPR132, NT5M, CD2, MGAM, NDUFS3

Gene set: Slime layer
